# proteasome binding (GO:0070628)

Organism: Saccharomyces cerevisiae
Source: YeastEnrichr library GO Molecular Function 2018
Set type: genes annotated to a Gene Ontology molecular function

Genes (14):
RPL40A RAD23 SPG5 FUB1 RPN11 RUB1 MDY2 RPS31 CUZ1 RPL40B PCA1 BLM10 CIC1 RPN13
